# ZNF248 (zinc finger protein 248)

Organism: Homo sapiens
Source: ChEA3 tissue library, hematopoietic
Content: genes co-expressed with the factor in samples of this tissue

Co-expressed genes (300):
RP11-49P4.7, LL0XNC01-116E7.4, RP11-707G14.8, ZFP69B, CDH9, RP11-320L11.2, CXCL17, SPAM1, FARP2, ZCCHC14, EEIG2, WASHC2FP, TTLL7, PDIA3P1, QTMAN, RP11-98D18.7, PTPN22, RP1-34B20.4, RP11-119D9.4, ANKRD44, PORCN, CREB3L2, AC011742.3, HOPX, RP11-747H12.5,
MMP28, CCDC197, CYCSP35, SPINT3, RPL34P22, GPR162, WASHC5, CD164, PRR3, CCDC162P, FKBP4P1, RMND1, FAM228A, STAMBPL1, TAF2, MRPL57P3, FER, TSTD3P, BUB1P1, SYNJ2, MTCO1P17, IGHVIII-47-1, ANGEL1, AL135791.1, CILP,
AC073987.2, AC112220.2, NCOA7, CAPN6, RPL10P5, AC011330.5, RNF19BPX, CTD-2538G9.3, RPL7L1P3, RP11-732A19.1, AC108059.1, RP11-672A2.7, RAPGEF2, KB-1433G4.1, CHEK2P4, RP11-1324A7.2, HMGN1P19, AC090955.5, KPLCE, GAPDHP60, NUP210P2, CNMD, RP11-154P18.2, CLCP1, TPRX1P1,
RP11-578F21.3, HSFY2, RPS12P15, DEFB115, UBE2FP3, CEACAM7, OR5G3, IGLVV-66, RP11-811O14.1, TRBJ1-2, B3GNT2P1, PPP1R11P2, RP3-509I19.1, IGLVI-38, KRT18P35, RP1-137F1.3, RP11-329J18.4, USH2A, ENO1P2, PGAM1P11, AKNAD1, MSRB1P1, GPATCH1, SETP4, NT5C3A,
RP11-536C10.26, OR5AO1P, UBR3, RPS2P41, DDX4, KCTD9P5, RP11-815J4.6, RP11-359B20.5, SLC6A2, PCDHGA12, IFNWP5, RP11-1G11.2, GPR75-ASB3, PDZRN4, RPL31P35, MUC17, MTND6P5, LL0XNC01-37G1.2, FGF3, RPA1, ZNF90P1, ADAT2, AP000949.1, GUCY1B1, RP11-363G10.3,
OR7E108P, DPH3P1, ZAR1L, ZDHHC22, HSFX2, TCAF1P1, RP4-581F12.1, MED29, RP11-376N17.4, OXNAD1, RP11-186O14.7, FBXL17, B3GALNT1, DDX55P1, ZNF404, RP11-432B6.1, UBFD1, ZNF750, AP000647.3, RP11-491H9.3, HIGD1AP11, DEFB133, RP11-191A15.4, CNOT6, RP11-460N20.7,
TGFB3, ENTHD1, ZKSCAN1, PPM1H, LYRM7, ADGRF5P1, MMRN1, RP1-34B20.19, CHEK2P5, SLC6A5, ZNF886P, DUXAP9, MYPOP, AC005262.4, SOX5P1, RP11-454L9.2, NRIP1, HNRNPA1P67, EXOSC3, PACS2, CHEK2P2, TSPAN31, RP11-751K21.1, RPL37P25, MAPRE2,
AC022819.1, RP1-39G22.4, KRTAP13-2, ZNF124, MAP2K5, LRRC37A6P, PAQR6, RP11-963H4.2, EXOSC3P1, AC002543.2, ZNF347, EHHADH, MTND1P11, SMIM12P1, VWA8P1, EEF1E1-BLOC1S5, RSPH1, CEP350, RPL21P12, PPIE, CIAPIN1P, SUGT1P2, TNFRSF10D, HNRNPA1L2, OR51M1,
GOLGA6B, EIF1P4, RBM23, AC008171.1, WNT9A, LLNLF-18A12.1, NOP56P2, GSAP, IBA57, FABP9, CCDC178, OR4K6P, ZNF322, RP11-642E20.2, MTM1, NSL1, HMGN1P36, RP11-122L4.2, GPR143, RP11-90E9.1, AQR, RP11-48L13.1, TMEM244, THAP12P2, NOS2P2,
PRAMEF33, ARHGAP6, DBX1, CTBP2P8, SPOUT1, TAS2R4, CIMIP4, EIF5B, KIF13B, ZNF23, RP1-217P22.2, PPIAP7, PTGES3P5, KRT28, EIF5P2, RP11-456A14.1, CXCL1P1, CLDN25, RP11-667M19.5, UBTFL3, RP11-499O7.4, RP4-724P12.2, RP11-44N17.2, IGBP1P5, PIGPP4,
RP11-118H4.3, RP11-79M21.3, RP11-269G24.8, SPEM2, OR5AL1, RXFP3, RP11-498D10.8, REST, AGTR2, ELL2P3, RP11-301G23.1, MARK2P4, UBQLN2, AF238378.7, MTCO2P5, ST6GALNAC2P1, RPSAP33, ZNF235, RP11-223J15.2, RP11-535I24.2, RP11-561N12.8, ZNRF3, BTN3A1, TSNAX, ZNF667,
OR5AC2, RP4-666O22.3, APOLD1, LRFN2, RP11-210N13.1, OR2AL1P, WNT8A, PLXNC1, AIFM1P1, CTC-260E6.12, AE000658.30, OBSCN-AS1, RP11-428I12.1, MRPS18BP2, RP11-25D10.2, RCN1, PGAM1P13, OR4A18P, RP3-391O22.3, DRC4, SGPP1, DASS-397D15.4, TMEM198B, CEP70, AC144838.2
